# secondary active transmembrane transporter activity

Organism: Xenopus laevis
Source: Gene Ontology annotations
Aspect: molecular function
Evidence codes: IEA electronic annotation

Enables the transfer of a solute from one side of a membrane to the other, up its concentration gradient. The transporter binds the solute and undergoes a series of conformational changes. Transport works equally well in either direction and is driven by a chemiosmotic source of energy, not direct ATP coupling. Secondary active transporters include symporters and antiporters.

Genes annotated directly (3):
- slc4a7.L (solute carrier family 4, sodium bicarbonate cotransporter, member 7 L homeolog): enables, IEA
- slc4a7.S (solute carrier family 4, sodium bicarbonate cotransporter, member 7 S homeolog): enables, IEA
- slc4a8.S (solute carrier family 4, sodium bicarbonate cotransporter, member 8 S homeolog): enables, IEA

Further genes annotated to more specific terms (131):
- ankh.S (ANKH inorganic pyrophosphate transport regulator S homeolog)
- clcn3.L (chloride channel, voltage-sensitive 3 L homeolog)
- clcn3.S (chloride channel, voltage-sensitive 3 S homeolog)
- clcn7.L (chloride channel, voltage-sensitive 7 L homeolog)
- letm1.L (leucine zipper-EF-hand containing transmembrane protein 1 L homeolog)
- letm1.S (leucine zipper-EF-hand containing transmembrane protein 1 S homeolog)
- mcu.L (mitochondrial calcium uniporter L homeolog)
- mcu.S (mitochondrial calcium uniporter S homeolog)
- mcub.L (mitochondrial calcium uniporter dominant negative beta subunit L homeolog)
- mcub.S (mitochondrial calcium uniporter dominant negative beta subunit S homeolog)
- mfsd12.L (major facilitator superfamily domain containing 12 L homeolog)
- mfsd12.S (major facilitator superfamily domain containing 12 S homeolog)
- mfsd2a.L (major facilitator superfamily domain containing 2A L homeolog)
- mfsd2a.S (major facilitator superfamily domain containing 2A S homeolog)
- mfsd2b.L (major facilitator superfamily domain-containing protein 2b L homeolog)
- slc12a1.L (solute carrier family 12 member 1 L homeolog)
- slc12a2.L (solute carrier family 12 member 2 L homeolog)
- slc12a2.S (solute carrier family 12 member 2 S homeolog)
- slc12a3l.S (solute carrier family 12 member 3 like S homeolog)
- slc12a4.L (solute carrier family 12 (potassium/chloride transporter), member 4 L homeolog)
- slc12a4.S (solute carrier family 12 (potassium/chloride transporter), member 4 S homeolog)
- slc12a5.L (solute carrier family 12 member 5 L homeolog)
- slc12a5.S (solute carrier family 12 member 5 S homeolog)
- slc12a6.S (solute carrier family 12 member 6 S homeolog)
- slc12a8.L (solute carrier family 12, member 8 L homeolog)
- slc12a9.L (solute carrier family 12, member 9 L homeolog)
- slc13a2.L (solute carrier family 13 member 2L homeolog)
- slc13a2.S (solute carrier family 13 member 2 S homeolog)
- slc13a3.L (solute carrier family 13 (sodium-dependent dicarboxylate transporter), member 3 L homeolog)
- slc13a4l.L (solute carrier family 13 member 4 like L homeolog)
- slc13a4l.S (solute carrier family 13 member 4 like S homeolog)
- slc13a5.L (solute carrier family 13 member 5 L homeolog)
- slc13a5.S (solute carrier family 13 member 5 S homeolog)
- slc15a4.L (solute carrier family 15 member 4 L homeolog)
- slc16a12.S (solute carrier family 16 member 12 S homeolog)
- slc17a7.S (solute carrier family 17 (vesicular glutamate transporter), member 7 S homeolog)
- slc17a9.L (solute carrier family 17 member 9 L homeolog)
- slc17a9.S (solute carrier family 17 member 9 S homeolog)
- slc19a1.L (solute carrier family 19 (folate transporter), member 1 L homeolog)
- slc1a2.L (solute carrier family 1 member 2 L homeolog)
- slc1a3.L (solute carrier family 1 member 3 L homeolog)
- slc1a3.S (solute carrier family 1 member 3 S homeolog)
- slc1a4.L (solute carrier family 1 (glutamate/neutral amino acid transporter), member 4 L homeolog)
- slc1a5.L (solute carrier family 1 member 5 L homeolog)
- slc1a5.S (solute carrier family 1 member 5 S homeolog)
- slc1a6.L (solute carrier family 1 (high affinity aspartate/glutamate transporter), member 6 L homeolog)
- slc1a6.S (solute carrier family 1 (high affinity aspartate/glutamate transporter), member 6 S homeolog)
- slc1a7.L (solute carrier family 1 (glutamate transporter), member 7 L homeolog)
- slc1a7.S (solute carrier family 1 (glutamate transporter), member 7 S homeolog)
- slc20a1.L (solute carrier family 20 member 1 L homeolog)
- slc20a1.S (solute carrier family 20 member 1 S homeolog)
- slc20a2.L (solute carrier family 20 (phosphate transporter), member 2 L homeolog)
- slc20a2.S (solute carrier family 20 (phosphate transporter), member 2 S homeolog)
- slc24a3.S (solute carrier family 24 (sodium/potassium/calcium exchanger), member 3 S homeolog)
- slc24a4.L (solute carrier family 24 member 4 L homeolog)
- slc24a4.S (solute carrier family 24 member 4 S homeolog)
- slc25a24.L (solute carrier family 25 member 24 L homeolog)
- slc25a24.S (solute carrier family 25 member 24 S homeolog)
- slc25a26.L (solute carrier family 25 (S-adenosylmethionine carrier), member 26 L homeolog)
- slc25a3.L (solute carrier family 25 member 3 L homeolog)
- slc25a3.S (solute carrier family 25 member 3 S homeolog)
- slc25a4.L (solute carrier family 25 member 4 L homeolog)
- slc25a4.S (solute carrier family 25 member 4 S homeolog)
- slc25a47.L (solute carrier family 25 member 47 L homeolog)
- slc25a5.L (solute carrier family 25 member 5 L homeolog)
- slc25a5.S (solute carrier family 25 member 5 S homeolog)
- slc26a1.L (solute carrier family 26 (anion exchanger), member 1 L homeolog)
- slc26a11.L (solute carrier family 26 (anion exchanger), member 11 L homeolog)
- slc26a2.L (solute carrier family 26 member 2 L homeolog)
- slc26a2.S (solute carrier family 26 member 2 S homeolog)
- slc26a4.3.L (solute carrier family 26 member 4 gene 3 L homeolog)
- slc26a4.3.S (solute carrier family 26 member 4 gene 3 S homeolog)
- slc26a5.L (solute carrier family 26 member 5 L homeolog)
- slc26a5.S (solute carrier family 26 member 5 S homeolog)
- slc30a8.L (solute carrier family 30 (zinc transporter), member 8 L homeolog)
- slc32a1.S (solute carrier family 32 member 1 S homeolog)
- slc34a2.L (solute carrier family 34 member 2 L homeolog)
- slc34a2.S (solute carrier family 34 member 2 S homeolog)
- slc34a3.L (solute carrier family 34 (type II sodium/phosphate cotransporter), member 3 L homeolog)
- slc37a2.L (solute carrier family 37 (glucose-6-phosphate transporter), member 2 L homeolog)
- slc37a2.S (solute carrier family 37 (glucose-6-phosphate transporter), member 2 S homeolog)
- slc38a7.L (solute carrier family 38 member 7 L homeolog)
- slc45a1.L (solute carrier family 45 member 1 L homeolog)
- slc46a1.L (solute carrier family 46 (folate transporter), member 1 L homeolog)
- slc47a1.L (solute carrier family 47 (multidrug and toxin extrusion), member 1 L homeolog)
- slc47a2.S (solute carrier family 47 (multidrug and toxin extrusion), member 2 S homeolog)
- slc4a1.L (solute carrier family 4 member 1 (Diego blood group) L homeolog)
- slc4a1.S (solute carrier family 4 member 1 (Diego blood group)S homeolog)
- slc4a2.S (solute carrier family 4 (anion exchanger), member 2 S homeolog)
- slc4a3.L (solute carrier family 4 (anion exchanger), member 3 L homeolog)
- slc4a4.L (solute carrier family 4 member 4 L homeolog)
- slc4a4.S (solute carrier family 4 member 4 S homeolog)
- slc4a9.L (solute carrier family 4 member 9 L homeolog)
- slc5a5.L (solute carrier family 5 member 5 L homeolog)
- slc5a8.L (solute carrier family 5 member 8, gene 1 L homeolog)
- slc5a9.L (solute carrier family 5 member 9 L homeolog)
- slc60a2.S (solute carrier family 60 member 2 S homeolog)
- slc6a1.S (solute carrier family 6 (neurotransmitter transporter), member 1 S homeolog)
- slc6a12.L (solute carrier family 6 (neurotransmitter transporter), member 12 L homeolog)
- slc6a1l.S (solute carrier family 6 (neurotransmitter transporter), member 1 like S homeolog)
- slc6a2.S (solute carrier family 6 member 2 S homeolog)
- slc6a3.S (solute carrier family 6 (neurotransmitter transporter), member 3 S homeolog)
- slc6a4.L (solute carrier family 6 (neurotransmitter transporter), member 4 L homeolog)
- slc6a4.S (solute carrier family 6 (neurotransmitter transporter), member 4 S homeolog)
- slc6a5.S (solute carrier family 6 member 5 S homeolog)
- slc6a6.L (solute carrier family 6 member 6 L homeolog)
- slc6a6.S (solute carrier family 6 member 6 S homeolog)
- slc6a9.L (solute carrier family 6 member 9 L homeolog)
- slc6a9.S (solute carrier family 6 member 9 S homeolog)
- slc7a6.L (solute carrier family 7 (amino acid transporter light chain, y+L system), member 6 L homeolog)
- slc8a1.L (solute carrier family 8 (sodium/calcium exchanger), member 1 L homeolog)
- slc8a1.S (solute carrier family 8 (sodium/calcium exchanger), member 1 S homeolog)
- slc8a2.L (solute carrier family 8 member A2 L homeolog)
- slc8a2.S (solute carrier family 8 member A2 S homeolog)
- slc8a3.L (solute carrier family 8 (sodium/calcium exchanger), member 3 L homeolog)
- slc8a3.S (solute carrier family 8 (sodium/calcium exchanger), member 3 S homeolog)
- slc9a1.L (solute carrier family 9 member 1 L homeolog)
- slc9a1.S (solute carrier family 9 member 1 S homeolog)
- slc9a4.L (solute carrier family 9 member A4 L homeolog)
- slc9a4.S (solute carrier family 9 member A4 S homeolog)
- slc9a5.L (solute carrier family 9 member A5 L homeolog)
- slc9a6.L (solute carrier family 9, subfamily A (NHE6, cation proton antiporter 6), member 6 L homeolog)
- slc9a7.L (solute carrier family 9 member A7 L homeolog)
- slc9a7.S (solute carrier family 9 member A7 S homeolog)
- slc9a8.S (solute carrier family 9 member 8 S homeolog)
- slc9a9.L (solute carrier family 9, subfamily A (NHE9, cation proton antiporter 9), member 9 L homeolog)
- slc9b2.L (solute carrier family 9 member B2 L homeolog)
- slc9b2.S (solute carrier family 9 member B2 S homeolog)
- slc9d1.L (solute carrier family 9 member D1 L homeolog)
- XB5937757.L (uncharacterized XB5937757 L homeolog)
- xpr1.L (xenotropic and polytropic retrovirus receptor 1 L homeolog)

Identifier: GO:0015291
Synonyms: coupled carrier; electrochemical potential-driven transporter activity; porter activity; porters; secondary carrier-type facilitators
Parent terms: is a active transmembrane transporter activity
Child terms with annotated genes: phosphate transmembrane transporter activity (16); secondary active sulfate transmembrane transporter activity (8); uniporter activity (8); symporter activity (60); antiporter activity (55); secondary active monocarboxylate transmembrane transporter activity (4)
